Organism: Mus musculus
Source: Gene Ontology annotations
Aspect: biological process
Evidence codes: IDA direct assay; IEA electronic annotation; IMP mutant phenotype; ISO sequence orthology

Genes annotated directly (6):
- Ncstn (nicastrin): acts upstream of or within, IMP PMID:24889619
- Snap25 (synaptosomal-associated protein 25): acts upstream of or within, IMP PMID:15470145
- Nog (noggin): involved in, IMP (part of regulation of neuronal synaptic plasticity) PMID:17634368
- Elovl4 (ELOVL fatty acid elongase 4): involved in, ISO; IEA
- Syt7 (synaptotagmin VII): involved in, IMP PMID:24569478; IDA PMID:26738595
- Chrd (chordin): involved in, IMP (part of regulation of neuronal synaptic plasticity) PMID:17634368

GO term: short-term synaptic potentiation
The process by which synaptic transmission, induced by the arrival of a spike (action potential) at a synapse, acts to increase the amount of neurotransmitter released in response to the arrival of subsequent spikes. This effect is seen when a train of closely space spikes arrives at a synapse with a low initial release probability. It occurs in a timeframe of tens to hundreds of milliseconds.
Identifier: GO:1990926
Synonyms: synaptic facilitation
Parent terms: is a regulation of synaptic plasticity
